Phenotype: prothoracic segment
Species: Drosophila melanogaster
Database: FlyBase phenotype annotations (phenotypic class, or the anatomical structure affected)
Description: The first (most anterior) segment of the thorax.
Identifier: FBbt:00000017
Parent terms: is a thoracic segment
Child terms with annotated genes: embryonic prothoracic segment (15); embryonic/larval anterior spiracle (7); larval prothoracic segment (50); adult prothoracic segment (125); prothoracic neuromere (1); chordotonal organ of prothoracic segment (3); prothoracic pretarsus (1); prothoracic segment anterior compartment (1)

Genes whose perturbation gives this phenotype (13):
- Abd-B (Abdominal B): Abd-B<r.hs> PMID:8105875
- Antp (Antennapedia): Antp<hs.PHTA> (heat sensitive) PMID:1968232; Antp<G10> PMID:1976044; Antp<G9> PMID:1976044; 13 more
- Antp::Scr: Antp::Scr<G17.hs> (ectopic) PMID:1976044; Antp::Scr<G20.hs> PMID:1976044; Antp::Scr<G24> PMID:1976044; 1 more
- ash2 (absent, small, or homeotic discs 2): ash2<16> (dorsal) PMID:8889525; ash2<13> (dorsal) PMID:8889525; ash2<4> (dorsal) PMID:8889525; 6 more
- Dfd (Deformed): Dfd<hs.PK> (heat sensitive) PMID:1350559
- hb (hunchback): hb<12> PMID:11518507; hb<trxA> PMID:28305404
- hry (hairy): hry<49> PMID:2612375
- l(1)1Ef (lethal (1) 1Ef): l(1)1Ef<1> (maternal effect) PMID:8510653
- osk (oskar): osk<6> (ectopic)
- Scr (Sex combs reduced): Scr<8> PMID:1743486; Scr<10>; Scr<Wrv3> PMID:1743486; 9 more
- trx (trithorax): trx<3> (ventral) PMID:10224264; trx<Z11> (ventral) PMID:10224264; trx<E3> PMID:10224264; 7 more
- tsh (teashirt): tsh<8> PMID:15936749; tsh<2757R8> PMID:15936749
- Ubx (Ultrabithorax): Ubx<A.hs> PMID:10737765; Ubx<B.hs> PMID:10737765; Ubx<hs.PG> (heat sensitive) PMID:1968232; 1 more

Further genes annotated to more specific terms (161):
RasGAP1, prd, E(z), Kr, Nab2, da, 5-SZ-3716, eff, bab2, Raf, disco, KG01932, unp, Ino80, Sy, coro, lin, HDAC1, mir-bft, hh, amon, gt, l(2)gl, fs(2)mel4, crm,
nanos, Hsp83, y, tyn, f, Scm, Ir56b, lfl, vtd, Asx, Pcl, hop, IKKepsilon, Pc, M(3)80, Polr2A, Dll, l(2)k04301a, dachs, ph-d, tta, insc, dsh, Gug, por,
babo, su(f), pfy, noi, neb, snf, PCNA, wg, Su(var)3-7, wapl, DCTN1-p150, mxc, kis, hfp, CycC, nkd, ptc, dlg1, Sxl, ci, klu, rn, corto, sno, gig,
l(1)ts1251, TfAP-2, ftz-f1, thic, Psc, Sb, Sp1, hth, Cdk8, put, skd, her, l(2)28Aa, qm, vah, ac, sc, ctp, cg, Kr-h1, tra, RpL15, rho, ftz, numb,
tkv, bcd, dsx, l(2)gd1, bab1, Delta, exd, en, defl, ph-p, sxc, Hcf, wupA, lolal, hid, Uba1, ss, pb, Sce, Np, upd3, mor, Dipr, N, Ras64B,
sx, ix, dare, pygo, kto, fd96Ca, tra2, dpp, Dsp1, ft, Poxn, Stat92E, lz, Trl, Ser, Dr, app, Abd-B::Dfd, His3, H, exu, l(2)k11512, cos, ex, gpp,
brm, Rala, esc, dac, ovo, scd, prt, Vang, U2af38, sna, Pka-C1
